Disease: Focal Segmental Glomerulosclerosis, Not Otherwise Specified
Species: Homo sapiens
Database: DisGeNET, all sources
UMLS: C4049702
Class: Disease or Syndrome

Score 0.3 or more (9):
- TRPC6 (transient receptor potential cation channel subfamily C member 6)
- INF2 (inverted formin 2)
- SYNPO (synaptopodin)
- NXF5 (nuclear RNA export factor 5)
- COL4A5 (collagen type IV alpha 5 chain)
- E2F3 (E2F transcription factor 3)
- LMNA (lamin A/C)
- LMX1B (LIM homeobox transcription factor 1 beta)
- ARHGAP24 (Rho GTPase activating protein 24)

Score below 0.1, mostly text-mined (33):
ACTN4 NPHS2 ACE ACTB HLA-A MYH9 NPHS1 REN APOL1 AGT AGTR1 ALB CALB2 CD40LG ECT2 EPHB2 MTOR ILK MYH1 PAX2 MAPK1 RPL17 TLR4 TYRP1 VEGFA
CXCR4 RPL23 TBPL1 PLCE1 CRB2 MIR193A MIR30A MIR490
